Organism: Homo sapiens
Source: DisGeNET, all sources
Class: Disease or Syndrome

Score below 0.1, mostly text-mined (18):
- LEP (leptin)
- LMNA (lamin A/C)
- ZMPSTE24 (zinc metallopeptidase STE24)
- FBN1 (fibrillin 1)
- BSCL2 (BSCL2 lipid droplet biogenesis associated, seipin)
- CAVIN1 (caveolae associated protein 1)
- CAV1 (caveolin 1)
- EMD (emerin)
- ETFA (electron transfer flavoprotein subunit alpha)
- GCG (glucagon)
- MUC1 (mucin 1, cell surface associated)
- PLIN1 (perilipin 1)
- SNAP23 (synaptosome associated protein 23)
- LPIN2 (lipin 2)
- AGPAT1 (1-acylglycerol-3-phosphate O-acyltransferase 1)
- AGPAT2 (1-acylglycerol-3-phosphate O-acyltransferase 2)
- LPIN1 (lipin 1)
- ANGPTL3 (angiopoietin like 3)

Disease: Generalized Lipodystrophy
UMLS: C4317112
